# cerebral cavernous malformation

Organism: Drosophila melanogaster
Source: Alliance of Genome Resources disease annotations
Evidence codes: IEA electronic annotation

A cerebrovascular disease that is characterized by dilated blood-filled capillaries lacking structural support.

Associated genes (12):
- Acer (Angiotensin-converting enzyme-related): implicated via orthology, IEA based on ACE (Hsa)
- Ance (Angiotensin converting enzyme): implicated via orthology, IEA based on ACE (Hsa)
- Ance-2 (Ance-2): implicated via orthology, IEA based on ACE (Hsa)
- Ance-3 (Ance-3): implicated via orthology, IEA based on ACE (Hsa)
- Ance-4 (Ance-4): implicated via orthology, IEA based on ACE (Hsa)
- Ance-5 (Ance-5): implicated via orthology, IEA based on ACE (Hsa)
- Ccm3 (Cerebral cavernous malformation 3): implicated via orthology, IEA based on ccm-3 (Cel)
- Cdc42 (Cell division cycle 42): implicated via orthology, IEA based on cdc-42 (Cel)
- GckIII (Germinal centre kinase III): implicated via orthology, IEA based on gck-1 (Cel)
- gek (genghis khan): implicated via orthology, IEA based on mrck-1 (Cel)
- Pten (Phosphatase and tensin homolog): marker via orthology, IEA based on PTEN (Hsa)
- Pvr (PDGF- and VEGF-receptor related): marker via orthology, IEA based on FLT1 (Hsa), KDR (Hsa)

Identifier: DOID:0060669
Synonyms: brain cavernous hemangioma; brain cavernous hemangiomas; CAM; Cavernous Angioma, Central Nervous System; Cavernous Angiomatous Malformation; cavernous angiomatous malformations
Parent terms: is a cavernous hemangioma; is a central nervous system hemangioma; is a cerebrovascular disease; is a Central Nervous System Vascular Malformations
Child terms with annotated genes: Familial Cerebral Cavernous Malformation (1)
